GO term: activation of Janus kinase activity
Species: Gallus gallus
Database: Gene Ontology annotations
Description: The process of introducing a phosphate group to a tyrosine residue of a JAK (Janus Activated Kinase) protein, thereby activating it.
Identifier: GO:0042976
Synonyms: activation of JAK protein; activation of JAK protein by tyrosine phosphorylation; positive regulation of JAK protein activity by tyrosine phosphorylation; tyrosine phosphorylation of JAK protein
Parent terms: is a peptidyl-tyrosine phosphorylation; is a activation of protein kinase activity; part of positive regulation of receptor signaling pathway via JAK-STAT
Aspect: biological process
Evidence codes: ISS sequence or structural similarity

Genes annotated directly (1):
- JAK2 (Janus kinase 2): involved in, ISS
